Organism: Drosophila melanogaster
Source: Alliance of Genome Resources curated wild-type expression

Genes expressed here (4):
- da (daughterless): (adult stage, western) PMID:8217842; (spermatogenesis, western) PMID:8217842
- fru (fruitless): (adult stage, in situ reporter) PMID:15211467
- lncRNA:sphinx (long non-coding RNA:sphinx): (adult stage, in situ reporter) PMID:21541324
- Rab11 (Rab11): (adult stage, immunohistochemistry) PMID:19039786

Structure: anterior ejaculatory duct
Duct that connects the vasa deferentia and accessory glands to the ejaculatory bulb in the male adult genitalia. It is 1.2mm long with an anterior dilated portion with a diameter of 120 micrometers, tapering to a narrow tube of 20 micrometers in diameter which enter the ejaculatory bulb. In the abdomen, it extends dorsally, then curves downward and to the left and loops over the rectum to the right side of segment 5 or 6. The duct wall consists of a single thick layer of epithelial cells lined with a thin chitinous intima surrounded by an inconspicuous outer sheath.
Identifier: FBbt:00004967
Parent terms: is a male-specific anatomical entity; is a ejaculatory duct epithelium; is a duct
